Gene group: Oxysterol binding proteins (OSBP)
Species: Homo sapiens
Database: HGNC gene groups
Description: Oxysterol-binding proteins, or Oxysterol-binding protein related-proteins, or simply ORPs, are evolutionary related proteins involved in sterol synthesis and/or its regulation. These include mammalian oxysterol-binding protein (OSBP), a protein of about 800 amino-acid residues that binds oxysterols (oxygenated derivatives of cholesterol), cholesterol and phosphatidylinositol 4-phosphate (PI4P); yeast Osh1, a protein of 859 residues that plays a role in ergosterol synthesis; and yeast proteins HES1 and KES1, highly related proteins of 434 residues that seem to play a role in ergosterol synthesis References: PMID:11735225.
Identifier: HGNC group 670

Members (12):
- OSBP (oxysterol binding protein)
- OSBP2 (oxysterol binding protein 2)
- OSBPL10 (oxysterol binding protein like 10)
- OSBPL11 (oxysterol binding protein like 11)
- OSBPL1A (oxysterol binding protein like 1A)
- OSBPL2 (oxysterol binding protein like 2)
- OSBPL3 (oxysterol binding protein like 3)
- OSBPL5 (oxysterol binding protein like 5)
- OSBPL6 (oxysterol binding protein like 6)
- OSBPL7 (oxysterol binding protein like 7)
- OSBPL8 (oxysterol binding protein like 8)
- OSBPL9 (oxysterol binding protein like 9)
